Organism: Homo sapiens
Source: Harmonizome dataset Phosphosite Textmining Biological Term Annotations
Set type: biological term
Association: protein-biological term associations by occurrence of biological term in abstracts of publications describing phosphosite on protein
Measurement: association by text-mining

Genes (73):
SOX2 CHEK2 MAP3K5 GSK3A PXN PTPN11 RB1 NFE2L2 WEE1 AURKA EEF1A1 FOXO4 TP53 PDHA2 PRKCZ RPS6KB1 SRC MACF1 BRAF PPP2CA BAD AICDA EZR H3C1 MET
DMTN PDHA1 RET JUN FLT3 TTK GAB1 MAPK1 EGFR ACE H1-5 EIF2S1 CHUK CDK1 H2BC15 CDC25C LIG3 ODF2 STAT3 BCL2 GSK3B GJA1 MAPK3 CAD FOXO1
IRS1 SNCA MYC GCSAM BCL2L1 ATM FOXO3 CENPE POLR2A CDK2 CHEK1 NR3C1 AKT1 STAT2 H2AX NF2 PROM1 PTK2 CDKN1B TP63 WEE2 H1-6 STAT1

Gene set: somatic
